Organism: Mus musculus
Source: Alliance of Genome Resources curated wild-type expression
Aspect: anatomical structure

Genes expressed here (9):
- Mstn (myostatin): (TS28, northern) PMID:9139826
- Tmem14c (transmembrane protein 14C): (TS23, RNA in situ) PMID:21267068
- Pygm (muscle glycogen phosphorylase): (TS23, RNA in situ) PMID:21267068
- Chrng (cholinergic receptor, nicotinic, gamma polypeptide): (TS23, RNA in situ) PMID:21267068
- Pitx2 (paired-like homeodomain transcription factor 2): (TS28, knock-in reporter) PMID:17166778; (TS22, knock-in reporter) PMID:17166778
- Nat10 (N-acetyltransferase 10): (TS23, RNA in situ) PMID:21267068
- Capn6 (calpain 6): (TS24, knock-in reporter) PMID:23935533
- Flnc (filamin C, gamma): (TS22, RNA in situ) PMID:10679933
- Des (desmin): (TS24, immunohistochemistry) PMID:10694423

Structure: deltoid
Identifier: EMAPA:18177
Parent terms: is a pectoral girdle and thoracic body wall muscle; is a shoulder muscle
